Organism: Mus musculus
Source: RegNetwork

Targets (158):
Adamts12, Mkrn1, Elovl3, Ago1, Ube2l3, Sars1, Ermn, Bnc1, Kcna1, Gpm6a, Srsf1, Tmem98, Prg2, Acvr2a, Hnrnpa0, Arc, Asap1, Nags, Cisd1, Casc3, Dpp8, Ccnd3, Ints6l, Medag, Nedd1,
Crispld2, Cbln2, Slc10a7, Tanc2, Ptprc, Prune1, Srsf2, Sox11, Cideb, Psd3, Ccn5, Chn1, Pias3, Rsbn1, Zfp384, Krt5, Cldn18, Hycc1, Zfp879, Gpsm3, Prmt2, Zic3, Phyhip, Tent5b, Mapkapk3,
Osbpl5, Tead1, Nrf1, Fam3c, Phtf1, Phykpl, Lrrtm3, Tmigd1, Depdc1b, Zic1, St6galnac6, Grm3, D630045J12Rik, Snx13, Nme6, Asb11, Oaz1, Dlg5, Nol4, Rhebl1, Ncoa2, Clec2m, Zfp526, Bmpr1b, Ctps1,
Grb2, Arid4b, Klf6, Aplp2, Srsf11, Fam20b, Stag2, Kcnd3, Fnta, Zbtb34, Tmem80, Serf2, Kif1b, Uck2, Crebzf, Pum1, Pcdhga1, Mff, Trim39, Gcg, Zdhhc9, Tek, Ccl2, Nutf2, Mier1,
Hsph1, Nadk2, Gm94, Rasl12, Mrfap1, Mon2, Nos2, Plpp3, Krt9, Gng12, Edc4, Miga1, Gdpd1, Tmem178b, Atxn7, Cpsf6, Stk11ip, Pi4kb, Ado, Klhdc3, Tshz3, Crym, Mex3c, Zmynd11, Tada1,
Camsap2, Slc2a12, Gpt, Zc3h11d, Tmc5, Ccdc91, Slc38a5, Rce1, Sypl1, Melk, Pced1a, Rela, Macf1, Slain1, Pla2g15, Scai, Kcnc1, Camk2g, Vcp, Adam10, Pgf, Bltp3a, Mettl14, Vdac2, Marcks,
Hapln4, Tnf, Ube2m, Ptk7, Epha5, Mapk8ip2, Prkg2, Txndc12

Regulator: mmu-miR-409-5p
